ADP-sugar diphosphatase activity (GO:0019144)
Mus musculus, miEAA, GO Annotations indirect mature

microRNAs (4):
- mmu-miR-5106
- mmu-miR-742-3p
- mmu-miR-3089-5p
- mmu-miR-1901
